microRNA set: GO0001881 receptor recycling
Species: Mus musculus
Database: miEAA, miRWalk GO mature

microRNAs (5):
mmu-miR-149-5p mmu-miR-24-3p mmu-miR-30e-5p mmu-miR-340-5p mmu-miR-425-5p
